# GO0046677 response to antibiotic

Organism: Homo sapiens
Source: miEAA, miRWalk GO mature

microRNAs (74):
- hsa-miR-100-5p
- hsa-miR-877-5p
- hsa-let-7a-5p
- hsa-miR-1285-3p
- hsa-miR-425-5p
- hsa-miR-335-5p
- hsa-miR-615-3p
- hsa-miR-484
- hsa-miR-124-3p
- hsa-miR-222-3p
- hsa-miR-145-5p
- hsa-miR-204-5p
- hsa-miR-454-3p
- hsa-miR-1-3p
- hsa-miR-106b-5p
- hsa-let-7b-5p
- hsa-miR-10a-5p
- hsa-miR-26b-5p
- hsa-miR-504-5p
- hsa-miR-186-5p
- hsa-miR-373-3p
- hsa-miR-27a-3p
- hsa-miR-19b-1-5p
- hsa-miR-208a-3p
- hsa-miR-31-5p
- hsa-miR-215-5p
- hsa-miR-3929
- hsa-miR-24-3p
- hsa-miR-125a-5p
- hsa-miR-193b-3p
- hsa-miR-25-3p
- hsa-miR-520h
- hsa-miR-148b-3p
- hsa-miR-30c-5p
- hsa-miR-20a-5p
- hsa-miR-30d-5p
- hsa-miR-34a-5p
- hsa-miR-10b-5p
- hsa-miR-128-3p
- hsa-miR-92a-3p
- hsa-miR-18b-5p
- hsa-miR-214-3p
- hsa-miR-32-5p
- hsa-miR-143-3p
- hsa-miR-30a-3p
- hsa-miR-155-5p
- hsa-miR-15b-5p
- hsa-miR-421
- hsa-miR-16-5p
- hsa-miR-608
- hsa-miR-380-5p
- hsa-miR-485-5p
- hsa-miR-612
- hsa-miR-29b-2-5p
- hsa-miR-200b-3p
- hsa-miR-30b-5p
- hsa-miR-15a-5p
- hsa-miR-17-5p
- hsa-miR-195-5p
- hsa-miR-605-5p
- hsa-miR-192-5p
- hsa-miR-874-3p
- hsa-miR-125b-5p
- hsa-miR-9-5p
- hsa-miR-221-3p
- hsa-miR-375-3p
- hsa-miR-24-2-5p
- hsa-miR-23b-3p
- hsa-miR-92a-1-5p
- hsa-miR-505-3p
- hsa-miR-135a-5p
- hsa-miR-17-3p
- hsa-miR-324-5p
- hsa-miR-150-5p
